Gene list: RNF2
Species: Homo sapiens
Database: Enrichr library BioPlex 2017
Set type: proteins that physically interact with the named protein or belong to its complex
Resource: http://bioplex.hms.harvard.edu/

Genes (10):
- CSNK2A2 (casein kinase 2 alpha 2)
- PHC1 (polyhomeotic homolog 1)
- RYBP (RING1 and YY1 binding protein)
- PCGF2 (polycomb group ring finger 2)
- L3MBTL2 (L3MBTL histone methyl-lysine binding protein 2)
- YAF2 (YY1 associated factor 2)
- PCGF6 (polycomb group ring finger 6)
- CBX7 (chromobox 7)
- WDR5 (WD repeat domain 5)
- PCGF5 (polycomb group ring finger 5)
